# abolished protein localization to mitotic spindle pole body

Organism: Schizosaccharomyces pombe
Source: PomBase single-locus phenotype annotations

A cell phenotype observed in the vegetative growth phase of the life cycle in which the localization of a protein to the mitotic spindle pole body does not occur.

Genes whose perturbation gives this phenotype (26):
- cdc25 (protein tyrosine phosphatase Cdc25): cdc25-22 (amino_acid_mutation, Not assayed or wild type, microscopy) PMID:22119525
- sid4 (SIN component scaffold protein Sid4): sid4-SA1 (amino_acid_mutation, Not assayed or wild type, microscopy) PMID:10805785; sid4-SA1 (amino_acid_mutation, Not assayed or wild type, microscopy) PMID:11950932; sid4-SA1 (amino_acid_mutation, Not assayed or wild type, microscopy) PMID:10775265; 4 more
- cdc13 (G2/M B-type cyclin Cdc13): cdc13-117 (amino_acid_mutation, Not assayed or wild type, microscopy) PMID:22119525
- sid1 (PAK-like GC kinase Sid1): sid1deltaC (unknown, Not assayed or wild type, Co-immunoprecipitation experiment) PMID:11384993; sid1-N (partial_amino_acid_deletion, Not assayed or wild type, Co-immunoprecipitation experiment) PMID:11384993; sid1-239 (amino_acid_mutation, Not assayed or wild type, microscopy) PMID:16096637; 1 more
- lem2 (LEM domain nuclear inner membrane protein Heh1/Lem2): lem2delta (deletion, microscopy) PMID:37783794
- cmp7 (ESCRT III complex subunit): cmp7delta (deletion, microscopy) PMID:37783794; cmp7delta (deletion, microscopy) PMID:42136729; cmp7-AID (fusion_or_chimera, Knockdown, microscopy) PMID:37783794
- cam1 (calmodulin): cam1-E14 (amino_acid_mutation, Not assayed or wild type, microscopy) PMID:38985524
- dlc1 (dynein light chain Dlc1): dlc1delta (deletion, microscopy) PMID:21965289
- sid2 (serine/threonine protein kinase (NDR family) Sid2): sid2-250 (amino_acid_mutation, Not assayed or wild type, microscopy) PMID:10775265
- hhp1 (serine/threonine protein kinase (CK1 family) Hhp1): hhp1-R261E (amino_acid_mutation, Not assayed or wild type, microscopy) PMID:29742018; hhp1-280-365 (partial_amino_acid_deletion, Not assayed or wild type, microscopy) PMID:29742018; hhp1-R272E,K273E (amino_acid_mutation, Not assayed or wild type, microscopy) PMID:29742018
- pcp1 (gamma tubulin complex linker, pericentrin/kendrin Pcp1): pcp1(PACT-I115A) (amino_acid_deletion_and_mutation, Not assayed or wild type, microscopy) PMID:38985524; pcp1-14 (amino_acid_mutation, Not assayed or wild type, microscopy) PMID:38985524
- csi1 (protein Csi1): csi1delta(2-29) (partial_amino_acid_deletion, Not assayed or wild type, microscopy) PMID:23166349; csi1delta (deletion, microscopy) PMID:25253718
- ppa3 (protein phosphatase type 2A): ppa3-Q169A,D172A,Q173A (amino_acid_mutation, Not assayed or wild type, microscopy) PMID:38865179
- alp16 (gamma tubulin complex GCP6 subunit Alp16): alp16delta (deletion, microscopy) PMID:27053664
- dma1 (mitotic spindle checkpoint ubiquitin ligase Dma1): dma1-R64A (amino_acid_mutation, Not assayed or wild type, microscopy) PMID:12479804; dma1+ (wild_type, Overexpression, microscopy) PMID:12479804; dma1deltaFHA (partial_amino_acid_deletion, Not assayed or wild type, microscopy) PMID:12479804; 1 more
- gfh1 (gamma tubulin complex GCP4 subunit Gfh1): gfh1delta (deletion, microscopy) PMID:27053664
- ppc89 (protein Ppc89): ppc89-1-550 (partial_amino_acid_deletion, Overexpression, cell growth assay) PMID:38985524; ppc89delta (deletion, microscopy) PMID:22119525; ppc89delta (deletion, microscopy) PMID:29742018; 3 more
- plo1 (Polo kinase Plo1): plo1-534-683 (partial_amino_acid_deletion, Not assayed or wild type, microscopy) PMID:12615979; plo1-584-683 (partial_amino_acid_deletion, Not assayed or wild type, microscopy) PMID:12615979; plo1-DHK625AAA (amino_acid_mutation, Not assayed or wild type, microscopy) PMID:12615979; 5 more
- sad1 (protein Sad1): sad1.1 (amino_acid_mutation, Not assayed or wild type, microscopy) PMID:25253718
- alp7 (kinetochore-associated protein Alp7): alp7delta (deletion, microscopy) PMID:14742702
- spg1 (GTPase Spg1): spg1-106 (amino_acid_mutation, Not assayed or wild type, microscopy) PMID:10775265
- cdc16 (two-component GAP Cdc16): cdc16-116 (amino_acid_mutation, Not assayed or wild type, microscopy) PMID:10799520; cdc16delta (deletion, microscopy) PMID:10381387
- cdc11 (SIN component scaffold protein cdc11): cdc11-1-630 (partial_amino_acid_deletion, Not assayed or wild type, microscopy) PMID:11950932; cdc11-B1 (amino_acid_mutation, Not assayed or wild type, microscopy) PMID:40027523; cdc11delta (deletion, microscopy) PMID:11676915; 6 more
- cdc7 (serine/threonine protein kinase SIN pathway Cdc7): cdc7-i10 (partial_amino_acid_deletion, Not assayed or wild type, microscopy) PMID:16096637; cdc7-24 (unknown, Not assayed or wild type, microscopy) PMID:16096637; cdc7-24 (unknown, Not assayed or wild type, microscopy) PMID:10775265; 2 more
- nda3 (beta-1 tubulin): nda3-311 (unknown, Not assayed or wild type, microscopy) PMID:10775265
- cdc14 (SIN component Cdc14): cdc14-118 (amino_acid_mutation, Not assayed or wild type, microscopy) PMID:10775265

Further genes annotated to more specific terms (8):
- csc1 (FHA domain-containing protein)
- csc2 (FAR complex subunit Csc2)
- csc3 (WD repeat-containing protein)
- csi2 (protein Csi2)
- cut7 (kinesin-5 family plus-end directed microtubule motor, bimC subfamily Cut7)
- gtb1 (gamma-tubulin)
- mzt1 (putative mitotic spindle organizing protein Mzt1)
- par1 (serine/threonine protein phosphatase PP2A regulatory subunit B-56 Par1)

Identifier: FYPO:0000941
Synonyms: protein localisation to mitotic spindle pole body abolished; protein localization to mitotic SPB abolished; protein localization to mitotic spindle pole body abolished; protein localization to spindle pole body abolished during vegetative growth
Parent terms: is a abnormal protein localization to mitotic spindle pole body; is a abolished protein localization during vegetative growth
Child terms with annotated genes: abolished protein localization to mitotic spindle pole body during interphase (1); abolished protein localization to mitotic spindle pole body during mitosis (17)
